Organism: Rattus norvegicus
Source: Gene Ontology annotations
Aspect: biological process
Evidence codes: IDA direct assay

Genes annotated directly (2):
- Mir106a (microRNA 106a): involved in, IDA PMID:26265044
- Mir17 (microRNA 17): involved in, IDA PMID:26265044

GO term: negative regulation of apoptosome assembly
Any process that stops, prevents or reduces the frequency, rate or extent of apoptosome assembly.
Identifier: GO:1905101
Synonyms: down regulation of apoptosome assembly; down regulation of apoptosome formation; down-regulation of apoptosome assembly; down-regulation of apoptosome formation; downregulation of apoptosome assembly; downregulation of apoptosome formation
Parent terms: is a negative regulation of protein-containing complex assembly; is a regulation of apoptosome assembly; is a negative regulation of apoptotic signaling pathway
Regulates: negatively regulates apoptosome assembly
